# short-chain carboxylesterase activity

Organism: Bos taurus
Source: Gene Ontology annotations
Aspect: molecular function
Evidence codes: IBA biological aspect of ancestor

Catalysis of the reaction: a carboxylic ester + H2O = an alcohol + a carboxylic anion, where the carboxylic chain has 8 or fewer carbon atoms.

Genes annotated directly (1):
- ABHD15 (abhydrolase domain containing 15): enables, IBA

Further genes annotated to more specific terms (6):
- AADAC (arylacetamide deacetylase (esterase))
- ABHD1 (abhydrolase domain containing 1)
- ABHD2 (abhydrolase domain containing 2, acylglycerol lipase)
- ABHD3 (abhydrolase domain containing 3, phospholipase)
- CEL (carboxyl ester lipase)
- SIAE (sialic acid acetylesterase)

Identifier: GO:0034338
Parent terms: is a carboxylic ester hydrolase activity
Child terms with annotated genes: acetylesterase activity (6)
